# glycine encephalopathy

Organism: Homo sapiens
Source: Rat Genome Database disease ontology annotations
Evidence codes: EXP inferred from experiment; IAGP association of genotype and phenotype; ISS sequence or structural similarity

An amino acid metabolic disorder that involves abnormally high levels of the amino acid glycine in bodily fluids and tissues.

Genes annotated directly (6):
- AMT (aminomethyltransferase): EXP from CTD PMID:16450403; IAGP from ClinVar; IAGP from ClinVar PMID:10451514; 22 more | susceptibility, IAGP PMID:8005589
- EIF2B1 (eukaryotic translation initiation factor 2B subunit alpha): IAGP from ClinVar PMID:25741868
- GCSH (glycine cleavage system protein H): IAGP from ClinVar; IAGP from ClinVar PMID:17576681; IAGP from ClinVar PMID:25741868; 1 more
- GLDC (glycine decarboxylase): EXP from CTD PMID:16404748; IAGP from ClinVar; IAGP from ClinVar PMID:10798358; 42 more
- PCDH19 (protocadherin 19): IAGP from ClinVar
- SLC6A9 (solute carrier family 6 member 9): ISS from MouseDO

Further genes annotated to more specific terms (1):
BOLA3

Identifier: DOID:9268
Synonyms: GCE; glycine encephalopathies; NKH; non ketotic hyperglycinemia; nonketotic hyperglycinemia; non-ketotic hyperglycinemias
Parent terms: is a autosomal recessive disease; is a Metabolic Brain Diseases, Inborn; is a amino acid metabolic disorder
Child terms with annotated genes: glycine encephalopathy 2 (1); glycine encephalopathy 1 (4); multiple mitochondrial dysfunctions syndrome 2 (1); GLYCINE ENCEPHALOPATHY WITH NORMAL SERUM GLYCINE (1)
